Organism: Nakaseomyces glabratus CBS 138
Source: Gene Ontology annotations
Aspect: biological process
Evidence codes: IEA electronic annotation

Genes annotated directly (2):
- CNA1: acts upstream of or within, IEA
- CAGL0A02948g: acts upstream of or within, IEA

GO term: negative regulation of calcium ion import across plasma membrane
Any process that stops, prevents or reduces the frequency, rate or extent of calcium ion import across plasma membrane.
Identifier: GO:1905949
Synonyms: down regulation of calcium ion import across plasma membrane; down-regulation of calcium ion import across plasma membrane; downregulation of calcium ion import across plasma membrane
Parent terms: is a negative regulation of calcium ion import; is a negative regulation of calcium ion transmembrane transport; is a regulation of calcium ion import across plasma membrane
Regulates: negatively regulates calcium ion import across plasma membrane
